Organism: Homo sapiens
Source: HGNC gene groups

Members (27):
- ALKBH4
- HR
- JMJD1C (jumonji domain containing 1C)
- KDM1A
- KDM1B
- KDM2A
- KDM2B
- KDM3A
- KDM3B
- KDM4A
- KDM4B
- KDM4C
- KDM4D
- KDM4E
- KDM4F
- KDM5A
- KDM5B
- KDM5C
- KDM5D
- KDM6A
- KDM6B
- KDM7A
- KDM8
- PHF2 (PHD finger protein 2)
- PHF8 (PHD finger protein 8)
- RSBN1 (round spermatid basic protein 1)
- UTY (ubiquitously transcribed tetratricopeptide repeat containing, Y-linked)

Gene group: Lysine demethylases (KDM)
References: PMID:18022353.
Identifier: HGNC group 485
Parent terms: subgroup of Iron (II) and 2-oxoglutarate dependent oxygenases; subgroup of Chromatin modifying enzymes
